prostaglandin biosynthetic process
Drosophila melanogaster, Gene Ontology annotations

The chemical reactions and pathways resulting in the formation of prostaglandins, any of a group of biologically active metabolites which contain a cyclopentane ring.

Identifier: GO:0001516
Synonyms: prostaglandin anabolism; prostaglandin biosynthesis; prostaglandin formation; prostaglandin synthesis
Parent terms: is a prostaglandin metabolic process; is a prostanoid biosynthetic process
Aspect: biological process
Evidence codes: IEA electronic annotation; IMP mutant phenotype

Genes annotated directly (2):
- Pxt (Peroxinectin-like): involved in, IMP PMID:18216169
- Su(P) (Suppressor of ref(2)P sterility): involved in, IEA
